Organism: Homo sapiens
Source: Enrichr library Rummagene signatures
Set type: gene sets mined from supplementary tables of open-access papers
Resource: https://rummagene.com/

Labelled up (1160):
ABCA1 ABCA6 ABCA9 ABCC1 ABCC4 ABCC5 ABCC9 ABI2 ABI3BP ABLIM1 ABLIM2 ABTB2 ACADL ACADM ACO2 ACOX2 ACSL1 ACSL4 ACTA1 ACTC1 ACTN2 ADAM19 ADAM33 ADAMTS10 ADAMTS12
ADAMTS15 ADAMTS18 ADAMTS20 ADAMTS9 ADAMTSL1 ADAMTSL5 ADCY2 ADGRA2 ADGRB1 ADGRF5 ADGRL4 ADHFE1 ADIPOR2 ADRA1D AFF1 AGBL1 AGL AGT AGTR1 AHDC1 AK1 AK3 AKAP12 AKAP13 AKAP6
AKAP7 ALB ALDH1A1 ALDH1L2 ALDH4A1 ALDOA ALPK2 ALPK3 ALS2 AMER1 AMPD1 AMPD3 AMPH ANGPT1 ANGPT2 ANGPT4 ANGPTL1 ANGPTL2 ANK1 ANK2 ANKAR ANKRD1 ANKRD10 ANKRD13B ANKRD23
ANKRD28 ANKS1B ANO5 ANO6 AP1S2 APOBEC2 AQP1 AQP4 AQP7 AQP7B AQP7P3 ARAP3 ARHGAP24 ARHGAP28 ARHGAP31 ARHGAP36 ARHGAP42 ARHGAP6 ARHGEF15 ARHGEF40 ARHGEF6 ARL14EP ARPP19 ARPP21 ARRDC3
ART1 ART3 ART5 ASAP1 ASB10 ASB11 ASB14 ASB16 ASB2 ASB4 ASB5 ASB8 ASPA ASPH ASXL2 ATCAY ATP10D ATP11B ATP1B4 ATP2A1 ATP2A2 ATP2B1 ATP2B4 ATP7A ATP8A1
ATXN1 AVPR1A BAALC BAIAP2L2 BAMBI BBOX1 BCL2 BCL2L12 BCL6B BDKRB2 BHLHE41 BICD1 BIN1 BLTP3A BMP5 BMP6 BMPR1B BMPR2 BMX BNIP2 BOC BPGM BRINP2 BTNL9 BTRC
C1QTNF3 C1QTNF7 CA14 CA3 CACNA1S CACNA2D1 CACNB1 CADM2 CALHM5 CALML4 CAMK2A CAMK2B CAMK2D CAMK2G CAND2 CAP2 CAPN3 CAPRIN2 CARF CARNS1 CASKIN2 CASQ1 CASQ2 CAV1 CAVIN1
CAVIN2 CAVIN4 CBFA2T3 CBX6 CCDC112 CCDC136 CCDC141 CCDC160 CCDC169-SOHLH2 CCDC171 CCDC181 CCDC47 CCDC69 CCDC8 CCDC80 CCDC88A CCDC88C CCM2L CCN5 CDC42BPA CDC42EP3 CDH13 CDH5 CDH6 CDK19
CDNF CEP112 CEP170 CEP41 CEP85 CEP85L CEP89 CEP97 CERS1 CFAP46 CFH CHAC1 CHD9 CHRNA10 CHRNB1 CHST3 CISD1 CKM CKMT2 CLCN1 CLCN6 CLDN19 CLEC10A CLIC5 CLIP4
CMYA5 CNKSR2 CNRIP1 CNST CNTNAP1 COL11A1 COL15A1 COL23A1 COL24A1 COL27A1 COL4A1 COL4A3 COL4A4 COL5A1 COL8A1 COLGALT2 COLQ COQ10A CORO6 CPEB3 CPEB4 CPED1 CPNE9 CRAT CREB3L2
CREB5 CRIM1 CROT CRYBG3 CRYM CSPG4 CSRP3 CTNNAL1 CTPS1 CTXN3 CXCL12 CXXC5 CYYR1 DACT1 DAPK2 DCHS1 DDI2 DDIT4L DENND2C DENND4B DEPTOR DES DHRS7C DIAPH2 DIRAS1
DISP1 DKK2 DLC1 DMD DMPK DMRT2 DMTN DNAH11 DNAJA4 DNAJB5 DNAL1 DOK5 DOP1A DOP1B DPF3 DPP6 DPYSL2 DPYSL3 DRD1 DST DTNA DUSP26 DYSF DZIP1 E2F3
EBF3 ECHDC2 EDN3 EDNRA EEF1A2 EGLN1 EIF4E3 EIF4G3 ELMO1 ELN EML1 ENDOU ENO3 ENTPD5 ENTREP2 ENTREP3 EP400 EPB41L2 EPDR1 EPHA3 EPHA4 EPHX4 EPM2A EPN2 ERG
ERO1B EXTL3 EYA4 F13B F8 FAHD1 FAM131B FAM184B FAM199X FAM219A FAM43A FAM53B FAM78A FAT1 FAT4 FBLN1 FBLN2 FBP2 FBXL7 FBXO30 FBXO40 FEM1A FGD5 FGF1 FGF13
FGFR4 FGGY FGL2 FHL1 FHL3 FHL5 FIBIN FIGN FILIP1 FILIP1L FITM1 FLNC FLRT2 FLT1 FLT4 FLVCR1 FNDC1 FOXN2 FRAS1 FREM1 FREM2 FRMD3 FRMD5 FRMPD3 FRS3
FRY FRYL FRZB FSBP FSD1L FUT8 FXYD1 FYCO1 FZD4 GAB2 GAB4 GABPB2 GABRG2 GADL1 GALNT15 GALNT17 GAPDH GASK1B GATA2 GBE1 GDF11 GFOD1 GHR GJC1 GKAP1
GLG1 GLI1 GMPR GOT1 GOT2 GPATCH1 GPATCH8 GPD1 GPD2 GPNMB GPR153 GPR157 GPR176 GPR179 GPR27 GPR37L1 GPX3 GPX8 GRB14 GRIN2C GRK3 GSG1L GUCY1B1 GYS1 HACD1
HADH HADHB HDAC4 HEG1 HEY2 HGD HHATL HIC1 HILPDA HIPK2 HJV HK2 HMCN1 HMCN2 HMGCLL1 HMOX1 HOMER1 HOMER2 HOXA10 HOXA6 HOXA7 HOXA9 HOXB5 HOXC4 HOXC5
HOXD1 HOXD3 HOXD8 HPGD HRC HS3ST5 HSD17B12 HSPA12A HSPA2 HSPB6 HSPB7 HSPB8 HVCN1 ID3 IDH3A IFFO1 IGDCC4 IGF1 IGF2 IGFN1 IL6R IL6ST IMMT INTU IP6K3
IPPK IQSEC1 ISL1 ITGA11 ITGB1BP2 ITIH5 ITM2A ITPRIP ITPRIPL2 IVNS1ABP JAM2 JAM3 JCAD JPH1 JPH2 JSRP1 KANK4 KAT6A KATNAL1 KBTBD12 KBTBD13 KBTBD7 KBTBD8 KCNA2 KCNA7
KCNAB1 KCNC1 KCNJ11 KCNJ12 KCNJ18 KCNJ8 KCNN1 KCNN3 KCNQ4 KCNQ5 KCNT1 KCTD15 KDM7A KHDRBS3 KIAA0408 KIAA1549 KIAA1614 KIF26A KIF3C KIF7 KLF10 KLF11 KLHDC8A KLHDC8B KLHL11
KLHL21 KLHL23 KLHL24 KLHL3 KLHL30 KLHL31 KLHL33 KLHL38 KLHL40 KLHL41 KLHL8 KMT2D KPNA3 KSR1 KSR2 L1CAM L2HGDH L3HYPDH LAMC1 LCT LDB3 LDHA LFNG LGALSL LGI1
LHFPL6 LHX6 LIMCH1 LIPE LMAN2L LMCD1 LMNTD1 LMO1 LMO3 LMO7 LMOD2 LMOD3 LONRF2 LOX LPCAT2 LRFN4 LRIG2 LRIG3 LRP3 LRRC14B LRRC17 LRRC2 LRRC20 LRRC32 LRRC39
LRRC3C LRRN1 LRRTM3 LTBP4 LYPD6 LYPD6B LZTS1 MAF MALRD1 MAML1 MAMSTR MAOB MAP1A MAP1B MAP3K7CL MAP4 MAP4K4 MAP7D3 MAPK10 MAPRE2 MAPT MASP1 MAST4 MB MBNL1
MCC MDGA1 MDH2 MDN1 ME1 MECOM MED12L MEF2C MEGF10 MEIOB MEIS1 MEOX1 MEOX2 MGAT3 MGAT5 MGLL MICAL3 MICU3 MID1 MITF MLIP MLKL MLXIPL MMP2 MN1
MPP3 MPZ MRO MROH5 MSI2 MSRB3 MTCL2 MTFR1L MTM1 MUSK MYBPC1 MYBPC2 MYBPH MYCN MYCT1 MYF6 MYH3 MYH7B MYL1 MYL11 MYL2 MYL3 MYL6B MYLK2 MYLK4
MYO18B MYO5A MYOC MYOCD MYOM1 MYOM2 MYOM3 MYOT MYOZ1 MYOZ2 MYOZ3 MYPN MYRIP MZT1 NACAD NAPEPLD NBEAL1 NCAM1 NCOA3 NDUFS1 NEB NEDD4 NEURL1 NEURL1B NEXN
NFASC NFAT5 NFIA NFIX NID1 NLN NLRP2 NLRP7 NME4 NMRK2 NNAT NNT NOCT NOTCH1 NOVA1 NOVA2 NPFFR2 NPHP1 NR2F1 NRAP NRDE2 NREP NRK NT5C1A NT5C3B
NT5DC1 NTNG2 NUAK1 NUP210 NXPE4 NYNRIN OBSCN OBSL1 OGDH OGFOD1 OLFM1 OLFML1 OLFML2A OSBPL11 OSR2 P2RX5 P2RY1 PABPC4L PALMD PANX1 PAQR3 PARM1 PARP3 PARVB PCDH17
PCDH18 PCDH7 PCDHB3 PCNX4 PCOLCE2 PCSK5 PCYOX1 PDE1A PDE2A PDE3A PDE4A PDE7B PDGFRL PDHX PDK1 PDK4 PDLIM3 PDPR PEAK1 PEG3 PEX5L PFKFB1 PFKM PGAM2 PGAP4
PGBD5 PGC PGM1 PGM2L1 PHACTR2 PHKA1 PHKB PHKG1 PHLDB2 PHOSPHO1 PHTF2 PHYHD1 PITPNC1 PITX2 PKD1 PKDCC PKM PKN3 PKNOX2 PLA2G15 PLAAT1 PLAGL1 PLCB4 PLCD4 PLCL1
PLCL2 PLEC PLEKHG5 PLEKHM3 PLIN5 PLN PLOD2 PLPP1 PLPP7 PLXNA4 PLXND1 PM20D2 PMP22 PNMA8A PODN PODXL POGLUT3 POLA1 POLQ POLR1A PON1 POPDC1 POPDC2 POPDC3 PPARA
PPEF1 PPEF2 PPFIA4 PPM1L PPP1R16B PPP1R27 PPP1R3A PPP1R3B PPP1R3C PPP1R9A PRELP PREP PREPL PREX2 PRIMA1 PRKAB2 PRKAG3 PRKCQ PRKG1 PROB1 PROCR PRR29 PRR33 PRRG3 PRRX1
PRSS35 PRUNE2 PRX PRXL2C PSMD12 PSTPIP2 PTAR1 PTCH2 PTGER3 PTGER4 PTGFRN PTGR2 PTP4A3 PTPN14 PTPN21 PTPRB PTPRG PTPRQ PTPRU PXDN PYGM PYGO1 QKI RAB12 RAB27A
RAD54B RAD54L2 RAPGEF1 RAPGEF4 RASGRP4 RASL11B RASSF9 RAVER2 RBFOX1 RBM20 RBM24 RBM38 RC3H2 RCAN2 RCSD1 REEP1 RERE RERGL RET REV3L RFLNB RFX7 RGS5 RGS6 RHOBTB1
RHOQ RILPL1 RIN1 RNF112 RNF123 RNF144A RNF150 RNF157 RNPC3 RP1L1 RPL3L RPP14 RPP30 RPS6KA2 RRAGB RTL6 RTN2 RUNX1T1 RXRG RYR3 S100B SACK1D SACS SATB1 SBK3
SCARA5 SCARF1 SCCPDH SCN1B SCN4A SCN4B SCUBE2 SDC3 SEMA3G SEMA6A SEMA6B SEMA6C SEMA6D SERPINE2 SERPINF1 SETBP1 SETD7 SEZ6L2 SFMBT2 SFRP4 SFRP5 SGCA SGCB SGCG SGIP1
SH3BGR SH3KBP1 SH3PXD2A SH3RF3 SHANK3 SHCBP1L SHD SHE SHISA2 SHROOM4 SIM1 SIPA1L2 SIX1 SIX4 SKP2 SLC13A5 SLC16A14 SLC16A9 SLC19A1 SLC20A2 SLC22A16 SLC22A3 SLC25A12 SLC25A30 SLC25A34
SLC25A42 SLC26A2 SLC29A2 SLC2A12 SLC2A4 SLC2A5 SLC35D1 SLC38A4 SLC3A1 SLC40A1 SLC43A2 SLC4A4 SLC6A4 SLC7A2 SLC7A6 SLC8A3 SLC9B2 SLCO2A1 SLCO3A1 SLCO5A1 SLIT2 SMAD5 SMCO1 SMOC1 SMPDL3A
SMPX SMTNL1 SMTNL2 SMYD1 SNCA SNCAIP SNRK SNTA1 SNX24 SNX27 SOBP SOD3 SOHLH2 SORBS1 SOX6 SP4 SPATA18 SPEG SPNS2 SPOCK2 SPTB SPTBN1 SRGAP2 SRGAP3 SRL
SRPK3 SSH2 SSPN ST3GAL1 ST3GAL3 ST3GAL6 ST6GALNAC6 ST8SIA4 ST8SIA5 STAC3 STARD9 STAU2 STBD1 STON1 STON1-GTF2A1L STON2 STRIP2 SUCLA2 SUSD4 SVIL SYN1 SYNC SYNE1 SYNE3 SYNM
SYNPO SYNPO2 SYNPO2L SYPL2 SYT1 SYT7 TACC2 TAGLN3 TAL1 TANGO6 TARS3 TBC1D2B TBX1 TBX15 TBX18 TBX4 TCAF1 TCAP TCEA3 TCF4 TEAD1 TECRL TEK TET1 TEX12
TFDP2 TFEB TGM1 THBS4 THRA TICRR TLR9 TMC7 TMEM177 TMEM245 TMEM38A TMEM44 TMEM45B TMEM47 TMEM52 TMEM8B TMOD1 TMOD2 TMOD4 TNFRSF19 TNFRSF8 TNNC1 TNNC2 TNNI1 TNNI2
TNNT1 TNRC6A TNS1 TP53INP2 TPM2 TPM3 TPST1 TRAK1 TRAM2 TRAPPC3L TRDN TRIB2 TRIM32 TRIM45 TRIM54 TRIM63 TRIM66 TRIM68 TSHZ3 TSPAN7 TTC28 TTC9 TTLL7 TTN TTPA
TUB TUBA8 TUBGCP4 TXLNB UBE2QL1 UBN2 UCHL1 UCN UCP3 UGGT2 UHMK1 UNC45B UNC5CL URB2 USF3 USP13 VIPR2 VNN1 VPS13A WASF3 WDR47 WFIKKN2 WIPF3 WNT4 XIRP2
XPNPEP3 XYLT1 YWHAG ZBED5 ZBED6 ZC3H6 ZC4H2 ZCCHC14 ZCCHC24 ZEB1 ZEB2 ZFAND5 ZFHX3 ZFHX4 ZFPM2 ZHX3 ZKSCAN2 ZKSCAN8 ZMYND10 ZNF354C ZNF423 ZNF462 ZNF486 ZNF496 ZNF506
ZNF507 ZNF521 ZNF536 ZNF608 ZNF679 ZNF697 ZNF722 ZNF735 ZNF853 ZYG11B

Set: PMC10277799-Table 4.XLSX-Up-regulated Genes-Gene Name
Study: PMC10277799
